Organism: Xenopus laevis
Source: Alliance of Genome Resources disease annotations
Evidence codes: IEA electronic annotation

Associated genes (2):
- adam10.L (ADAM metallopeptidase domain 10 L homeolog): implicated via orthology, IEA based on ADAM10 (Hsa)
- adam10.S (ADAM metallopeptidase domain 10 S homeolog): implicated via orthology, IEA based on ADAM10 (Hsa)

Disease: Alzheimer's disease 18
An Alzheimer's disease that has material basis in a mutation in the ADAM10 gene on chromosome 15q21.
Identifier: DOID:0110050
Synonyms: AD18; Alzheimer's disease 18, late onset; Alzheimer disease 18; late-onset Alzheimer disease-18
Parent terms: is a monogenic disease; is a Alzheimer's disease
